Gene list: ADAM19
Species: Homo sapiens
Database: Harmonizome dataset Pathway Commons Protein-Protein Interactions
Description: ADAM metallopeptidase domain 19. This gene encodes a member of the ADAM (a disintegrin and metalloprotease domain) family. Members of this family are membrane-anchored proteins structurally related to snake venom disintegrins and have been implicated in a variety of biological processes involving cell-cell and cell-matrix interactions, including fertilization, muscle development, and neurogenesis. This member is a type I transmembrane protein and serves as a marker for dendritic cell differentiation. It has been demonstrated to be an active metalloproteinase, which may be involved in normal physiological processes such as cell migration, cell adhesion, cell-cell and cell-matrix interactions, and signal transduction. It is proposed to play a role in pathological processes, such as cancer, inflammatory diseases, renal diseases, and Alzheimer's disease. [provided by RefSeq, May 2013] (NCBI Entrez Gene Database, 8728)
Link: http://www.ncbi.nlm.nih.gov/gene/8728
Set type: interacting protein
Association: protein-protein associations from low-throughput or high-throughput protein-protein interaction data
Measurement: association by data aggregation

Genes (10):
- A2M (alpha-2-macroglobulin)
- ABI2 (abl interactor 2)
- COPB1 (coat protein complex I subunit beta 1)
- ESF1 (ESF1 nucleolar pre-rRNA processing protein)
- FURIN (furin, paired basic amino acid cleaving enzyme)
- NRG1 (neuregulin 1)
- SH3GL2 (SH3 domain containing GRB2 like 2, endophilin A1)
- TNFSF11 (TNF superfamily member 11)
- UBA52 (ubiquitin A-52 residue ribosomal protein fusion product 1)
- UBC (ubiquitin C)
